# PMC4244220-pone.0113921.s004.xls-7 Vs 2 up-Unnamed 7

Organism: Homo sapiens
Source: Enrichr library Rummagene signatures
Set type: gene sets mined from supplementary tables of open-access papers
Resource: https://rummagene.com/

Labelled up (568):
A2M, ABCA3, ACOX2, ACSL3, ACTA1, ACTA2, ACVR1, ADAM28, ADAMTS1, ADGRA3, ADGRF5, ADGRG1, ADGRL2, ADRB2, ADSS1, AFF4, AGER, AGPAT3, AKAP1, AKAP12, AKR1C1, AKR1C2, AKR1C3, AKR1C4, AKR1E2,
ALCAM, ALDH2, ALG10, ALG10B, ALOX12, ALOX5AP, ANGPT1, ANGPTL2, ANKRD22, ANO10, ANO6, ANPEP, ANXA1, ANXA2, ANXA2P2, ANXA4, APP, AREG, ARGLU1, ARHGAP21, ARL3, ATL1, ATP1B1, ATP2A2, ATP2B1,
ATP8B1, ATP8B4, ATP9A, B3GNT5, BAG3, BCAS1, BMP2, BMPR2, BRWD3, BTG2, BTG3, C1QTNF2, C1QTNF3, C4BPA, C5AR1, CACNA2D1, CALCRL, CALU, CAPN2, CARMIL1, CASK, CASP1, CAST, CAT, CAV1,
CAV2, CCDC88A, CCR1, CD34, CD36, CD9, CDH1, CDH5, CDHR4, CDKN1A, CDO1, CES3, CFAP43, CFL2, CHCHD1, CHD6, CHI3L1, CHSY1, CIDEC, CLDN11, CLDN5, CLDN6, CLDN7, CLEC18A, CLEC18B,
CLEC18C, CLEC7A, CLIC5, CLIP1, CMKLR2, CNN1, CNTLN, COL6A2, COL6A3, COL8A1, COXFA4L2, CRK, CRYAB, CSN2, CSPP1, CTNNA1, CTNNB1, CTNND1, CTSL, CTSV, CWH43, CXCL1, CXCL2, CXCL3, CXCR6,
CYB561, CYP1A1, CYP39A1, CYP4F3, CYP51A1, CYP7B1, DAB2, DACH1, DCN, DDIT3, DDO, DECR1, DES, DESI2, DGCR2, DHRS7, DIO3, DKK3, DMD, DMTN, DNAH9, DNAJA4, DNAJC19, DOCK4, DSPP,
DST, DSTN, DUOX2, DYNLT1, EAPP, EDNRA, EDNRB, EEA1, EEF2K, EFHC1, EFNA4, EFNB2, EIF4A2, EMC3, EML4, EMP1, ENO3, ENO4, ENPEP, ENPP1, EPAS1, EPCAM, EPHX1, EPHX2, EPOR,
F2, FABP4, FABP5, FABP5P3, FAM177A1, FBXO33, FBXO9, FBXW4, FCN1, FCN2, FERMT2, FGL2, FH, FKBP7, FLRT3, FLVCR2, FMO1, FMO5, FN1, FOLH1, FOLH1B, FOS, FRY, FUCA2, FUT1,
FUT2, FUT2BP, FXYD2, FXYD3, GADD45A, GALM, GATA2, GCC2, GFPT1, GHR, GJA4, GLB1L, GLO1, GMPR, GNA14, GNAQ, GPC3, GPCPD1, GPNMB, GPX3, GRAMD2A, GRB10, GRB7, GSN, GSTO1,
GSTT1, GTF2H3, GUCY2C, GZMA, HEBP2, HEY1, HNF1B, HOPX, HP, HPR, HS2ST1, HSD11B1, HSPA1A, HSPA1L, HSPA4L, HTRA4, HYAL1, ID1, ID2, ID4, IDE, IFIT3, IFRD1, IGDCC3, IGF2,
IGF2BP2, IGFBP6, IL15, IL1A, IL1B, INHBB, INPP5F, INSIG1, INSIG2, IRF6, ITGAV, ITGB8, ITIH2, ITIH3, ITM2A, IVNS1ABP, IYD, KANK1, KCNA5, KCNE3, KCNJ8, KDR, KIT, KLF10, KLF13,
KLF15, KLF4, KLF6, KLF9, KLHL3, KRT5, KRT8, KYAT3, LAMP1, LAMP2, LDB3, LDLR, LGALS1, LGALS3, LGALS8, LIMK2, LIPM, LMCD1, LMNA, LRFN5, LRRC1, LRRC71, LRRIQ3, LTF, LYZ,
MAGI3, MAOA, MAOB, MAPK13, MATN2, MBP, MBTPS1, MCOLN3, ME1, MEST, MET, MEX3D, MFSD2A, MGLL, MGP, MGST1, MGST3, MID2, MITF, MMP14, MMP9, MOB4, MPC2, MPZL1, MS4A2,
MT-ND6, MT1X, MT2A, MTRES1, MUC1, MUC20, MXI1, MYH2, MYL6, MYLK, MYO5B, MYO6, MYOC, MYOF, NCF2, NDP, NEDD9, NES, NEU1, NFIL3, NFIX, NHERF2, NME1-NME2, NME2, NME2P1,
NOP58, NOS2, NOS3, NPC2, NPHP1, NPR1, NPTN, NR3C2, NR4A2, NREP, NSDHL, OCLN, OLR1, OXCT1, OXR1, P2RY1, PALM2AKAP2, PALMD, PARP2, PATJ, PCDH18, PCOLCE2, PDE4B, PDK4, PDLIM1,
PDLIM3, PEA15, PEG10, PFKM, PGLYRP2, PGRMC1, PGRMC2, PHYH, PIGK, PIGR, PIK3IP1, PKIA, PLA1A, PLAC9, PLAU, PLEK2, PLK2, PLN, PLPP2, PLS3, PMEPA1, PMFBP1, POMC, PON2, POSTN,
PPP1R14A, PRDX5, PRDX6, PRKAA2, PRNP, PSMC6, PTGER3, PTGES, PTGR1, PTK7, PTPRB, PTPRG, PTPRK, PTPRU, RAB11FIP1, RAB22A, RAB32, RADIL, RAMP2, RASSF8, RBP1, RDX, REM1, RHOB, RHOV,
RIMKLB, RIMS1, RNASE4, RPS12, RRBP1, RTN4, RUFY2, RUNX1T1, RUSC2, RYR2, S100A14, S100A16, S100A6, S100A8, S100A9, SAR1B, SAV1, SCD, SCFD1, SCG5, SCP2, SDC2, SDR16C5, SDS, SEC14L2,
SEC62, SELENOK, SELENOT, SEMA6D, SERPINB10, SERPINF1, SFN, SFXN3, SGCD, SGCE, SH3D19, SIPA1L2, SIX1, SLC11A1, SLC16A9, SLC44A4, SLC5A10, SLC7A10, SLC7A2, SLC7A7, SLC7A9, SLPI, SMARCA1, SMARCD3, SMPDL3A,
SNUPN, SNX16, SOAT1, SOCS2, SOD2, SORT1, SPARC, SPARCL1, SPEF2, SPINK4, SPP1, SPTBN1, SQLE, SRPX, SSR1, SSTR1, ST3GAL4, STC1, STEAP4, SULT1A1, SULT1A2, SULT1A3, SULT1A4, SUMO1, SUSD6,
SYBU, TBC1D12, TBX3, TC2N, TCF7L2, TDRD7, TEAD4, TF, TGFB2, TGFB3, THBD, THBS3, THRA, TIGD4, TIMP3, TMCO1, TMEFF2, TMEM59, TMEM63B, TNFAIP6, TNFRSF12A, TNFRSF1B, TNNI3, TNXA, TNXB,
TOPORS, TPM1, TPM2, TPM4, TRA2A, TREM1, TRIM13, TRIM55, TRPV6, TSPAN6, TTC8, TTN, TUFT1, TXNIP, UAP1, UCHL1, UGP2, UPK1B, UPK3A, UQCR10, UQCRB, USP32, USP6, USP7, VCAN,
VCL, VEGFA, VEGFD, VSIG4, VWA7, VWF, WBP11, WFDC3, WLS, WNT2B, WWTR1, XIRP2, YWHAQ, ZBTB22, ZFAND5, ZNF268, ZNF407, ZNF484

Study: PMC4244220
